Organism: Homo sapiens
Source: TFLink, small- and large-scale evidence (part 1 of 2)

Targets (5497):
CENPA, SSX2IP, AKR1A1, PRIM2, CYB5B, SAR1A, DNAJC30, RNF121, MYH9, RTTN, TIMP3, CCAR2, CD164, MARK3, LIMK1, VCF1, RPL13A, PPIL4, ADAT2, SRR, FAN1, LPIN3, PUM1, CFAP97, ABHD12,
STRN, POLR1D, TRIM9, ZNF28, CHST10, MAP3K20, CDR2, MRFAP1, SPCS2, DLGAP5, FAM180B, MECR, TXNL4A, LRBA, AKR7A2, PSMD7, SACK1D, TTC21A, COL6A1, RNF220, RAB3GAP1, CCDC159, IDH1, MAP3K12, DNAI7,
CEP350, MRPL57, RSPH10B2, GTF2A2, MCRIP1, BIRC2, RPRD2, SVIP, MRPS17, ZNF638, DIS3L2, TTF2, MTF2, ARHGEF19, QSER1, CTHRC1, KRTAP21-3, TUBGCP4, RABEP2, OSTC, PHTF1, ALDH7A1, OTUD7B, CC2D1B, BLOC1S5-TXNDC5,
IL10RB, CFAP298-TCP10L, DIPK2A, SLC35A5, TMED10, GRWD1, SUN2, N4BP2L2, TP53, PGS1, SEMA7A, MYBL2, PNPLA8, SRFBP1, RPS6KA4, TNIP2, BCKDHB, RAVER1, TMEM9B, ZBTB35, SYTL1, MED23, GPN3, AKAP11, TMEM230,
TOMM5, KPNA2, SLC35B2, GPR39, MAIP1, WDHD1, DLST, LMO7, QKI, TUBB4B, PPP6C, GTF3C5, TOMM7, PLCD1, GOSR1, LRPPRC, SLC35B3, ZC3H12A, GNL2, ZNF385A, PBX3, NFKBIZ, PEX10, AP5Z1, DHX15,
FAM110A, HNRNPA3, GARIN5A, PARP6, MGAT2, QRICH1, ZCCHC9, GNPDA2, ASH1L, KCNIP3, USP28, HEATR5B, PROSER3, RPS6KC1, LEKR1, TSACC, YAF2, CDC16, GSDME, DHFR2, KATNAL2, ACBD6, PARL, PPM1M, EIF2B5,
STIL, LRRC59, CYP2R1, PLCB2, AKAP17A, STARD10, EIF5, IQCB1, ATP6V1C1, C22orf39, ZNF358, COQ9, SAP130, ASB3, POLDIP2, SEPTIN1, GFPT1, SGPP1, ZBTB34, GALT, THOC6, TTC8, RAB1B, CIAO3, MTHFS,
CSTB, NLE1, CUTC, CCM2, DUS2, TRABD2B, ZNF692, RNF169, DHRS7B, FCHSD2, CHTF8, TBC1D13, MORC3, ADAMTS3, NUP62, CNOT8, ATP1B1, PTCH2, VGLL4, YTHDC2, NEUROD2, UQCC5, NOA1, EXT2, LAMB1,
ZC3H4, GARS1, TMEM141, ATXN7L3B, MXD1, RTF1, MAP3K8, MRPL20, PRMT2IP, CRBN, PLD5, UBE2B, TIPARP, NUP155, ZNF414, CDKN3, EZR, SPEF2, RNF43, MSR1, ZNF552, HACD2, DCP2, RNF185, TEX261,
CCDC24, USP40, ACOX3, STK35, SLC35A2, C4orf36, CSTF2, GSPT1, UEVLD, DSN1, RHPN2, ZNF579, INTS13, ATRIP, RPL7L1, IGFBP7, ALDH1A2, ATR, RGS19, FBXO7, SF3B2, SERAC1, RAD9A, LAMTOR5, PTDSS2,
DDX42, RNF207, E2F5, GPR137, RPS7, TMEM62, EHBP1L1, BRF2, SOX7, XPO5, FANCE, PSMA6, USO1, COPS9, DNAJB6, COMMD1, PPP1R2, GSS, RPS6KB1, ATPSCKMT, SCYL3, DCLRE1C, ZNF584, GCH1, LYPLA2,
EXOSC9, RPL21, HNRNPAB, EFNA1, RETREG2, MRPL53, AUTS2, NKX2-2, DHPS, ACO1, LANCL1, YWHAE, CEP112, PCBP2, WDR74, USP48, MALSU1, CRNKL1, NSMF, METTL15, FBXL4, C1orf50, BCAP29, KLF3, DMAC2,
BTK, GCC2, CCT5, SPHK2, SRPK1, SLC5A2, ABRAXAS1, PEDS1-UBE2V1, MOAP1, IP6K2, CSNK1E, ZNF581, KIAA1671, ZNF696, LARGE1, SLC25A24, STAB1, UIMC1, SEM1, AKAP8, RAD51, IKZF5, RAB23, TMEM74, TAP2,
CA13, INPP5F, TMEM120A, MED22, RPL39, OGFOD2, AMOTL1, RHBDF2, CCNJ, SLX4, JAK3, NUDT4B, PEX5, AFG2A, MAP1LC3B, EIF5B, KHDC1, FAM89B, ERMARD, NOLC1, FOS, VPS51, TRDMT1, COX5B, ATP6V1D,
COX6A1, IFT38, VPS53, GALNT2, SMAD3, SPATA20, DUSP18, SLFN12, MASP2, EXOC1, STXBP4, WDR70, VEZF1, PLPP5, RTEL1, GGA3, ITPRID2, MGRN1, SLC9B2, WDR45, PIK3IP1, HESX1, EMSY, ITM2B, TCF12,
HIVEP3, UBE3B, CCND1, SLC30A6, PALM2AKAP2, GAB1, TXNRD2, SF3B4, SPTY2D1, WDFY1, FAM222B, CCNG2, PDE2A, KCTD9, RRP8, C6orf47, DRC10, DICER1, FES, FARP2, PRDX1, MCM7, ZNF544, RNF13, VMAC,
DNA2, LCLAT1, CACNA2D1, GRB2, PARD3, DCTN4, PPP1R16A, TOPBP1, CCDC181, SMAD6, MTSS2, ALG10B, SMU1, ZBTB14, ACTN4, MAPDA, ITGB4, COA1, LRRC47, PSMC6, CENPH, TMEM14B, PRSS27, MRPL24, PCID2,
RPN2, SF3B5, TMEM135, DHFR, TBL2, MRPS31, PCTP, NET1, TIMCC, CTNNB1, WDR47, SLC60A2, NPAS2, ARHGEF26, EXOC2, PDCD11, DIXDC1, WEE1, P4HA1, SMC4, CRLF3, HRH1, ARF1, C16orf95, ADK,
C19orf53, BLOC1S5, COMMD5, PARD6G, FKBP2, DNLZ, RBSN, COASY, ZNF391, SNAPIN, SLC11A2, PPP2R5D, GATM, PRICKLE4, NDUFV3, ZDHHC13, MSI2, OIP5, HMGB1, ASB7, NAPB, CYP2D6, CBLN3, ZNF76, UBC,
CCZ1B, CLN5, TRAPPC6B, YIPF3, SENP8, ZNF331, ZCWPW2, ARL2BP, ZMYM3, ATF3, NDRG3, AFF1, PARP2, TRNAU1AP, SLF2, RCAN3, U2SURP, RAB11A, ZNF140, MTERF1, REX1BD, BPNT1, B4GALNT1, ZNF195, POLD3,
RGS2, PALLD, CTSK, PODXL, SCAMP4, EOGT, PYCR1, NFKBIA, SEPSECS, BLTP1, WDR55, SEC14L2, ADPGK, HEATR1, ZNF473, WDR62, FAM135A, PPP4R2, ABL1, SDC4, CFB, FAM91A1, CHML, ERRFI1, NMRAL1,
PRKCZ, ASF1A, LPCAT1, MDH2, VMA22, IGFLR1, TWSG1, PSMA1, SETX, LSM14B, MTMR12, TLE3, ZNF843, LARP6, UMPS, TMEM44, ZDHHC18, PRIM1, ATP11A, COMMD6, RFWD3, LRP1, PRKD3, SLC16A4, SESN1,
PTPN14, KIF15, ITGA6, HMGA2, TCP11L1, RBM28, ALG8, ANKS3, PRPF18, CCDC171, SNX11, ARHGEF11, FUNDC2, ADAMTSL4, DNAJC7, RPS6KA1, SUMF1, TSC1, CWC25, GDAP2, NAA60, IPO4, PCBD2, KLHDC3, SLC26A2,
NEMF, DUSP2, ENTPD6, VDAC1, BRIX1, JPT1, ZNF440, ZNF547, PDCD6, LRP11, ZCCHC24, KLC1, APPL1, DUT, MIF, DMXL1, TMEM179B, PKMYT1, RCL1, TRIP11, AGO1, COMT, NF2, ZNF761, IL6ST,
PISD, HSPA13, DYNLT1, TRIP6, ELF1, RPS6KB2, ACOT2, CHCT1, MICAL2, GALNT18, AP3S1, THAP5, PFDN2, GRHL1, KLHL20, RCCD1, VPS39, EMG1, KLHL24, RCN2, L3MBTL4, RESF1, RPAP2, GLOD4, B4GALT7,
FUBP1, HK2, HMGN3, CCZ1, GNAI1, CDK19, FBXO30, PRR5-ARHGAP8, IFT27, ZNF23, MISFA, RPA1, LY6E, PIAS3, SFXN5, SF3A1, PEX26, ZC3H8, HAPSTR1, PRAME, DYNLT2, XPO4, SPPL2A, FASTKD3, RANBP9,
RRP9, FRS2, FAM53C, PRKD2, ATP5PB, IFNAR1, MAPK3, SLC35G5, AURKA, FADS2, MFSD1, RABAC1, OSCP1, VARS2, AKIRIN1, MTX2, SLC12A7, ALG14, INAFM1, HJURP, EIF3H, IBA57, SRP54, ECT2, BMP4,
C2orf69, SNRPC, SKIC8, TEAD3, ANXA2, PDCD2, EIF2S2, NELFA, IST1, EFHC1, NAMPT, UHMK1, GOLGB1, VRTN, ABCC10, ZNF782, SCARB1, PHYH, HNRNPH1, SERPINE2, ATXN2L, PRKCE, WDFY3, TGFBRAP1, ANKRD33B,
NFE2L2, CINP, NR2E3, WDR81, PPM1D, CASKIN2, RAPH1, SYTL2, SOCS4, B3GNT2, WDR13, NECTIN3, FAM76B, COX11, SHKBP1, PRKDC, NCK1, ZSCAN9, ATG9A, CDKL1, ANLN, AGL, ELL2, WWOX, ZRANB2,
ETFBKMT, MCM4, RBM25, ARHGEF37, BORCS5, DERPC, RPL3, MAP4K3, DNAJB14, TRIM28, DDX17, LIMS1, HBS1L, ZNF232, KCNN4, LSM1, CFAP70, CISD1, SYDE2, DIP2A, HIGD2B, MRPL12, WT1, NKRF, CNRIP1,
NT5C2, CHD1L, RNF41, MVK, TAF1, HOXA5, TMEM260, ZNF644, HYCC2, PSMD5, BICRAL, NCAPD3, PRPF4, ZSCAN23, MLLT6, MED30, KMT5B, NPM3, PEX6, CPSF1, ORC3, SMIM12, TMOD4, CCND3, MAT2A,
RPL7, ACADM, KMT5C, ZNF821, STOM, ZNF668, PAFAH1B3, TTLL5, GOT1, SLC19A2, METTL23, AZI2, ALS2CL, REST, UTP4, SNX13, MAPKAPK5, YPEL4, ZNRD2, VKORC1L1, KIF7, GFI1B, PURG, TADA3, DCAF8,
ARFGEF1, FSAF1, SPACA5, NSUN5, PSME4, GSTK1, SEC24B, PRKN, FGGY, RSL1D1, MARCHF8, SLC5A3, MCM8, CASD1, PFDN4, RSRC2, TSHZ2, MED13, PIF1, SNRPD2, PGAP3, C5orf63, PRELID2, DUSP10, KIAA0586,
UBE2L3, UTP23, KRABD5, SLC25A22, RIOX2, UHRF1, ATP2B4, ITGA2, DLL1, ZNF74, MSL2, ADIRF, GALK2, PCDHGC3, ACTR10, HSD17B11, ESF1, SMYD5, BOP1, TAX1BP1, MED20, SBNO1, MICU2, TJP1, RPS5,
ZNF92, SUCLG1, RAD9B, OAT, FXN, RRAS2, EFNA3, CPSF2, PRKAB1, SRSF3, FPGT, WBP4, EXD2, INSIG2, GADD45B, UBE4B, CABYR, RNPS1, SMARCAD1, ARL5B, INTS14, ASNSD1, SNRPA1, INTS1, STX16,
ERH, YTHDC1, TMEM258, LMAN2L, GNG12, EPS15L1, TSEN2, SLC66A2, ZBTB4, CDK20, TSLIG2, ZNFX1, PUM3, FAM220A, USP39, ECHDC1, MTHFD2L, TPRKB, CHURC1-FNTB, APTX, WRNIP1, SGSM3, DTYMK, TTC23, UBE2J2,
NDUFAB1, ALS2, DHRS2, OBSL1, C6orf62, VKORC1, ZNF764, ZNF616, SERPINA10, CKAP2, ABL2, GLCE, POLG, DLC1, IFT25, APBB2, CHP1, PPP1CC, MED19, SERGEF, RTCA, ZNF529, SMARCC2, TRIOBP, LIX1L,
FAM13A, AGA, FZD7, PPAT, TAF1A, AMOTL2, MESD, SNRPB, CCNB3, TARS3, NRF1, SMC5, DHX58, PHF5A, FANCM, TRAPPC9, CEBPG, DMWD, TELO2, ENY2, PSD4, HOMER3, CRCP, SIAH1, ACLY,
KIF2C, FUZ, WBP1L, DAZAP1, THRAP3, FRG1, ZNF428, TDP1, GIT2, C1QL1, HDAC4, LAMP1, SCRIB, FNTA, RNF181, TRAPPC2L, PDPK1, FDFT1, RNF146, TIGD1, FAM168B, NDUFB9, EPS8L1, ANXA11, NDRG4,
ZBTB48, USP54, N4BP1, MKRN2, NOL10, CIAO2B, GRK6, NBEAL1, POLR1H, XPA, ACO2, NDUFS5, ITGAV, NAA10, C16orf86, KNSTRN, MED6, DDX52, BNIP2, CORO1C, VPS13B, PSPC1, PLD2, PCCB, SENP7,
C9orf78, URGCP, CALCOCO1, TPT1, CREB3L4, TSR1, AFG3L2, ZNF532, ZNF485, RIOK1, NOL6, RRM2, GLRX, STMN3, BAP1, GTF3C6, MVD, MAGED2, GLCCI1, COL4A2, RAB11FIP2, PDCL, EGFLAM, MAZ, RPUSD2,
TAF6L, NADK, TCTA, PHC3, KEAP1, NRBP1, C1orf122, VCF2, C19orf38, NUSAP1, KLHL12, TPBG, SMDT1, AP3D1, RASL10B, MSH3, TOR1B, ACADVL, TMEM185A, SFT2D2, ARL14EP, CDK5R1, MPND, TNNC2, ING3,
SRSF6, ATP6V1G2, PTCD1, GDPD5, EIPR1, SETD7, ZNF17, AFG2B, MRPS18C, GPHN, CRYBG3, PDCL3, GMDS, HSPA1A, TSPAN17, SEMA4F, LGMN, ZDHHC23, THEM4, SRP72, E4F1, EHD1, C8orf44, SNX16, C8orf88,
CLSPN, TRAM2, RSU1, FANCL, TANC1, ENGASE, BLVRA, PMS2, HECTD1, KIF1B, C1GALT1, MRPL17, DCAF4, RSRP1, EBAG9, ZNF296, PARD6B, FXR1, VDAC2, AURKAIP1, PCMTD1, CHPF, PRPSAP2, ODAD3, UBN1,
ITGB3BP, ZEB1, MIEF2, NDST2, OGG1, MRPS35, C18orf32, TMEM87A, CMTM6, ZNF670-ZNF695, DDI2, SCAPER, FRA10AC1, INSYN2A, HEY1, PAPOLA, PVR, OAF, SLC49A4, TNPO3, AKT1S1, GATC, PPP3CB, FIS1, MITD1,
KLRG1, LLPH, THUMPD2, MTMR4, MDN1, PACRG, ADAMTS10, CACTIN, MAEA, NDUFB6, PET117, BRCA1, IL18, AOX1, DDX27, ZNF281, FMC1, BYSL, ZNF530, TRIM5, LTN1, MSL3, ZMAT3, HPRT1, ADD3,
PSMC5, RMND5B, CFAP418, ATP5MK, DGKE, PPP3CC, RC3H1, MEA1, SPATA2, UBE2W, NFAT5, EDEM1, SMG1, EIF3F, ACVR1B, TMEM237, MRI1, TBCCD1, TPD52, ZNF277, ANKRD44, WBP1, SCAF11, MEIS3, CANT1,
TAF7, CYP26B1, FNBP1, GPATCH2L, ARL4D, BLMH, POLR1E, SNX21, CCDC91, SDHC, ZNF35, MAN2B1, AFMID, GNA12, ZNF846, TLCD1, RNF111, TNRC18, RAB3GAP2, COL19A1, SPDL1, VRK2, MIIP, PTPN21, XPO6,
GEMIN7, RPUSD4, ATN1, RIOX1, ZNF496, RND3, NCEH1, TJAP1, COQ5, PANK2, STRN3, ATG4C, PARP4, DAPK3, TYK2, LRP12, LONP1, CCNDBP1, ARL15, CCDC154, EEF1A1, STXBP1, KDM5A, RRH, WDR89,
ZNF652, UBE2D2, PITPNA, CTSL, TIA1, ERCC1, DYNC1I2, RNF216, AHCYL2, FAM161B, NELFE, LOX, PTGR2, RPL15, ATXN2, SLC26A1, ATAD2, ME2, ABAT, TMX3, AKAP13, ABI2, ANKHD1, CLIP1, TP53I3,
RUSC2, RGMA, BAZ2A, ANAPC2, TM2D3, ERGIC2, ATF7IP2, AMD1, NEIL2, AGO3, ZNF202, BORA, TLE5, SLC4A1AP, POP4, GDE1, TSEN54, NTF4, DENND2B, ENAH, ERAP1, SLC12A5, COG5, MEMO1, OPA3,
TGDS, LUC7L3, SMARCD2, PROSER2, CEP68, WNK1, FHL3, LAT, ZFP30, PJA1, TRIM27, HSPA9, RUMY2, STK38, GNA13, LIN37, ENTPD5, TCAIM, COL8A1, SOX6, TMEM123, TEAD4, CACNB3, TERF2IP, WDR77,
C5orf34, FAF2, DSTYK, FOXM1, TMEM242, ALG10, PTPRN, PIP4P2, ARSG, RPL35, CENPX, GABBR1, CFL2, TOP2A, NUDT21, CHMP7, KDM4B, SERPINB6, AKAP3, KDELR2, CCR10, CTF1, CLOCK, PGAP2, HEMK1,
FBXL5, STX12, ARIH1, USP35, FAHD2A, DNAH17, XRCC4, EPM2AIP1, DZIP3, MCUR1, FAM120A, ACOX1, PRMT9, CDC7, DMKN, CDC27, JAG1, ZMYM1, CYTH1, NAGA, RPS14, EIF3M, ASAH2B, MAP3K3, FAM193B,
C20orf144, TTLL4, PAFAH1B1, ZNF669, KLHL8, GSTM4, ARID1B, FAM193A, MBD2, KRTAP4-16, TENT5A, CEP78, STARD3NL, ACBD5, MFSD6, COQ6, HDAC6, ATP5MF, LYRM9, PHYKPL, NRIP1, ELP3, KRT8, UNKL, PRELID3A,
VPS16, EIF2A, SEPTIN2, ZNF185, AKIRIN2, KLHL7, BKGD, SUB1, KLHL29, OGT, UTP6, DHX36, ZNF512, ZNF687, MTIF3, TOE1, GREB1, KCTD7, STX17, ANKRD28, SUN3, DNAJC25, XPO1, ZAR1L, TMEM53,
SIKE1, EMP1, FBXO34, C1orf21, NUP50, ATP6V0A2, ZNF239, AFAP1L1, KCTD17, USP32, EIF4EBP2, PARVB, CDYL2, NFKBIL1, ATP8A1, SLC12A9, S100PBP, MAP6D1, BLTP3A, MAPKAP1, RCC1L, KDM1B, DMTF1, WASHC4, MRPL3,
MICAL3, NDUFC2-KCTD14, PIAS2, PEMT, FBXO46, NSMCE3, ATP6V0D1, DGLUCY, RUNX1, COQ4, DEGS1, SPG11, AAMP, CSPP1, MLF1, L3HYPDH, GMEB2, SEC24A, TRMT61B, HIPK1, TMA16, ZNF77, POGLUT1, ADNP, TGOLN2,
UBAP1, OPN3, PTPRH, ZFP90, PNO1, CSKMT, OGFOD3, TUBGCP3, RPL14, PIAS4, MRPL39, MIS18A, H1-10, PAK1, RELT, CSNK1D, UXS1, UBE2O, HPS1, TXNDC12, UBTD1, CRIP2, NECAP1, EHHADH, ZNF678,
CDKN2AIP, ELMO2, RRP15, LDHB, ADAP2, NCOA3, FRYL, GALE, POLR2A, USP20, TSC22D2, GARRE1, SMPD4, GATD1, SLC33A1, ADAMTS1, VAMP3, TM4SF1, PLEKHF1, RNLS, TEX2, TNNI3K, TNPO2, TGFBI, MRTO4,
AIG1, RNF4, ZNF787, AP1G2, KDM5B, SLC30A7, LACTB, EXOC5, PCMT1, DCUN1D3, TUT7, MTTP, GPBP1L1, BBS9, NBN, LRRC58, HPCAL1, VPS13C, MOB1A, SPATA17, OSTM1, BCCIP, MCM2, XRRA1, SLC71A1,
NUDT19, ARMC10, NOSIP, DCUN1D1, SPAG4, TFE3, ZMYND8, CRK, ZFP69B, SNRNP200, GDF9, PAK4, HEMK2, PDE12, KAT6A, GCFC2, ALG9, MARVELD1, RELA, BUD23, ZC3H15, NT5C3A, PPP1R12C, TMEM256, CENPL,
PRKCSH, PDE6D, SIK2, PDGFA, EML6, TRAIP, KCTD21, TRMT10A, TAGLN2, RASSF4, TOGARAM1, PHAF1, HSPB1, ITPRIPL2, SLC43A3, RPS17, LRRC42, TSNARE1, CCDC150, ECD, AP5S1, MLLT10, LTV1, CFLAR, RBL2,
FBXL14, MBD4, ARFGAP2, METTL2A, GLMN, PSMD3, DNAJB11, GOLPH3, FAM167A, RABGEF1, ASCC3, MBNL1, NCBP3, MSRB3, NELFB, ALDH6A1, TMEM209, RALB, GATAD1, SPMIP4, ATP2A1, SRSF4, NEK10, CLPTM1L, FGF5,
SMG6, REL, ADD1, NOAZFP, EPM2A, CALR, KCNG1, TATDN2, RRP1B, KDM3B, TLCD3A, RRBP1, ZNF319, HHAT, KDM2A, CDC42SE1, CKS2, PHYHD1, ZCRB1, CSTF2T, ZNF765, THAP3, H4C1, CA11, IRF2BPL,
ZNRF3, BZW2, TRMO, CCNG1, NFKBID, GPS2, GABPB1, PAPOLG, KLHDC10, CBX5, ARHGEF1, AARSD1, BRPF1, SHARPIN, NDUFB1, TTPAL, CLK3, SUPT7L, TMEM50B, USPL1, CAPN11, CAPN7, MAX, SPTLC2, TNNT1,
PROKR1, TMEM248, CCDC43, AVL9, MNT, PHB2, BBS4, TIFA, NIPA2, ANKRD40, SCN1B, NEDD4L, AKT1, PDCD5, C7orf25, ZNF655, IL4I1, ACYP2, RAD1, TMEM259, ZNF394, CRYL1, SEC23B, CDK2, LEMD3,
INHA, C1orf53, LETM2, ICA1L, TSLIG3B, LGALS3, ADIPOR1, CPT1C, FAM228B, KLHDC4, DNMT1, HNRNPD, MTG2, TEX9, COP1, DYRK4, TACC1, ZNF276, ASNS, LMO4, EMC9, NOD1, UQCC4, DOLK, APCDD1L,
FBXW8, PPIC, FGF18, INTS12, ZNF672, EIF4B, TTC4, ZDHHC3, NAPEPLD, SLC27A4, EPS8, SETD9, UBE2V2, PRDM11, SLC25A21, AMPD2, LARP4, KHDRBS3, OPA1, RPL37, HMGB2, SSNA1, SEC23A, FLVCR1, PSMB3,
SREK1, FKBP4, BIN3, RETREG3, PANK1, GNB5, EPHB4, ARHGEF18, ADIPOR2, COQ8A, CREB5, BSG, ORC5, SAMD4A, ACAT1, ANTKMT, UQCC1, ATP2C2, ACAT2, KNOP1, CDC37, IFNGR1, AIDA, TSKU, RPL27A,
ZXDC, ADAMTSL5, POLQ, QSOX1, CSNK1G3, OSBPL11, SPG7, PHF21A, UQCRC1, RBM8A, RAN, CRPPA, SPTBN1, IPO11, CROT, ARGLU1, RHOG, SLC9D1, RPP40, RPS10, AIMP1, C17orf67, LURAP1L, MMADHC, DNAJB2,
RNPC3, SMG7, NSUN6, BECN1, CALU, ATXN1L, FZD3, PTPN18, CEP57, VPS26C, ARAP2, TUBD1, AP4S1, CCDC15, IPO13, NTPCR, MAP4K2, SMIM15, HEBP2, BAIAP3, NDE1, DMPK, SMYD4, TTC14, RFC1,
TUSC1, BRI3, PLXNB1, ATP5F1C, NR2C2AP, TAF3, SERTAD4, CNBP, WDPCP, HNRNPR, PIERCE2, UPP2, CLUH, LITAF, DDIT4, ARVCF, LRRFIP2, QARS1, PDIA5, PTPRA, GGA1, BHLHE41, PRKAR1A, NRP1, DERL3,
ZNF236, NUDCD1, ZBED5, NFE2L1, ODF2, TUBA1B, FAM234A, YPEL5, NAGLU, MCC, LRIG2, TRIAP1, GALNS, RPS12, KIAA1958, ZNF654, ZNF614, CRYM, VPS28, BOLA3, IFT52, AKAP5, TBC1D8, ZFAND5, WIPF1,
RNF141, URB2, MBOAT2, MAP2K2, NDUFB4, NSMCE1, MED4, NHLRC1, ZNF75D, NXPE3, SFXN1, AP3B1, CORO1A, CAMSAP1, ETF1, IFT22, PSMD8, JMJD4, TXNL4B, NSD3, PDCD7, XTBD1, RGS4, TMEM254, SNX2,
FOXK2, KATNA1, MRPL35, DNASE1L1, LRRC14, CBX1, ZC2HC1A, RPF1, TBX6, IMPA1, BAX, USP9X, SCRN1, AZIN2, FAM120AOS, PARP11, HS2ST1, RASSF3, PRDX4, LYRM1, NKIRAS1, TSGA10, PLEKHB2, WRN, MRNIP,
MTRR, GNPNAT1, PSMD4, CCDC66, RWDD2B, SLK, RRP7A, CAT, FAM149B1, RRM2B, NINL, NPTN, PSMG2, KIF23, ANKFY1, HSD17B12, TMEM183A, TRIM4, MANF, ZC3H10, BMS1, ILF2, TMC6, DBT, FANK1,
PTPRK, MDM4, TMEM50A, ERLIN1, DKK3, METAP1D, CLTCL1, PDE11A, CD2BP2, CSAD, TTC17, GRIN2C, ARMC7, MED26, ALKBH6, EIF5A2, SEC31A, NOCT, TRMT10C, CUL4A, ATP6V1G2-DDX39B, SUFU, TSLIG1, NMT1, MPHOSPH8,
PHLDA3, ALDH18A1, TEF, PHGDH, GDI1, SRP68, FAAP20, GLO1, WDFY2, OFD1, AFF4, CHRNA5, ZC3H13, TXNRD1, PSTK, RERE, ZER1, MAP1S, KIF4A, AP1AR, SENP3, ETV2, TMEM80, ISCA1, SHF,
VMA12, ZCCHC17, ZNF26, NPIPB2, EID1, LUC7L2, POLA2, AIMP2, LINS1, FER, RANBP3, NDUFA6, RABGAP1, HAUS2, NACA, ZNF619, CTSC, CTXN1, RHBDF1, RTKN, ZRSR2, BBS10, FAM3A, CDC14A, GMNC,
ITPKA, CHMP1A, GRHPR, ACOT8, LDB1, A3GALT2, DYNLL1, POLR3G, PWWP2A, NF1, PLOD3, C2CD2L, CPLANE1, COX19, PCNP, RAB27A, DNAJC9, RNF24, C9, TRPM7, PARP10, DNAJC25-GNG10, SELENOT, UBE2Q2, SLC7A5,
SNF8, DGAT2, WDR82, MBTPS1, MROH8, MXD4, SPATA6, AGBL5, TEX30, CACYBP, GANAB, NAP1L1, HSP90AA1, LIMK2, TRIM52, SS18, STPG4, PDIK1L, PLK3, CDC42SE2, ZNF302, COPS8, DSTN, NLGN3, DAZAP2,
PLEC, MARCHF3, CHKA, PHF20L1, CHLSN, CSRNP2, CPT2, ARL6IP6, RNF6, ESYT1, ROCK2, RBM15B, CNEP1R1, ILK, TMEM154, SKIC2, GBA1, COX5A, PNKD, WARS1, BCL7B, MRGBP, SDHAF3, EEF1AKMT2, SH3BP4,
TRAF7, SYT16, GIPC1, NUFIP1, RBBP6, CCDC106, ZC3HAV1L, BBS2, LRRC8A, FKBP9, ARPC4-TTLL3, NKAPD1, GALNT14, ATP1B3, MKKS, ZNF189, NUP214, HMBS, PAN3, PRICKLE3, DUSP11, CCT6A, RBM18, PDS5A, HSPA4,
MAP4K5, RNASEH2B, CNDP2, POGK, CFAP68, CFAP20DC, PTCD2, LRATD1, SNAPC1, AP1M2, GNB1L, MLST8, CARF, AK6, TSPAN9, PAG1, ATP13A4, PI4KB, CARD8, USP19, PEX3, SLC16A3, KHDRBS1, IPO5, PEAK1,
AP1M1, ADCK1, HSPBAP1, CHUK, NDUFAF6, ZNF740, ZSCAN32, ARRDC1, ISL2, MACROH2A1, GSDMD, DDX1, SH2B2, GLYR1, TNFAIP3, ACAD11, HERC3, INTS4, KIN, GPR19, UQCC3, ALKBH3, SHOC2, RTN3, VAMP1,
PDZD8, CLU, PIN4, LRRCC1, WARS2, PTRH2, TNRC6B, METTL25B, SPAG1, NOB1, TATDN1, TMEM131, HOXB9, GPRIN1, CDK10, BDP1, POLR1C, POLDIP3, PNPLA6, TRMT11, PANK3, ZSCAN29, EXOSC7, CCDC9, F8,
HOXA13, BSN, SNAI1, AEBP2, ASTE1, YWHAH, SELENOF, MYBPC2, NDUFS8, LUZP1, RABEPK, PLEKHH3, POLR3H, CTTN, VPS9D1, DHX40, PXDC1, RNF103, CMC2, SERINC5, SLC7A6, ZNF749, YY1AP1, NT5DC3, SLC29A1,
SSH2, PEDS1, ZNF790, ZNF207, EIF2D, RNF11, UBL4A, RBM22, PEX11B, AGFG2, C1RL, HERC4, CEP83, ARRDC3, NXF1, SKI, MZT2B, KCNK7, SFI1, ZNF461, MED13L, NDUFAF7, YOD1, RPL13, LIG3,
TPST1, RAI14, DNASE1, SH2D7, OXNAD1, LARP1, CIT, PALB2, ARMC9, EIF3D, ZBED8L, PELI1, COPZ1, SEC11C, ACAA2, CSNK1G2, NYAP1, UPK3B, WDR48, SIL1, CASZ1, RBAK-RBAKDN, AAR2, DVL3, COPG1,
CACUL1, SFN, MNAT1, CHRNB2, COPB1, CMAS, PRPSAP1, HIGD1A, HSPA14, TK2, C22orf46P, DGAT1, CHD8, ZKSCAN2, SRA1, COPS5, STAT5B, NME6, MRPL14, PRR13, ZNF587, TMED7, SAMD15, ZNF263, BBC3,
TMX4, HERC1, APPBP2, ARHGAP28, GEMIN5, RNF217, POLM, PSMC4, PABIR1, TMEM132A, MAK16, FRS3, IL7, MTLN, DIAPH3, SEC22C, TMEM70, ZMYM5, ENO1, ZNF565, INCENP, HAUS4, UBE2F, ATRN, SMYD2,
EIF6, LRRC37A3, PIGH, NPLOC4, KLHL27, FOXK1, DNAAF8, GTF2A1, ZNF594, RNF135, RHEBL1, AKT2, TXNDC9, TIMM10B, PPP1R3C, SETBP1, ZNF775, UFSP1, CEP43, SPTSSA, PPP1R3E, BACH1, TXN2, EXOSC6, DNAJA2,
TEAD2, PURA, ACYP1, FEV, PEPD, RAD21, DPY19L4, CITED2, PDXP, ENTREP3, ELOVL1, EEF2KMT, C22orf23, C8orf82, SWAP70, PSME2, GTF2IRD1, NDUFB3, EIF3K, ABHD17B, TMEM223, RAB7A, DNAAF1, SKP2, NDUFA2,
HS1BP3, RPS15A, CEP290, TMEM38A, PGK1, ANKRD13C-DT, PRPF40A, FNBP1L, CCDC163, IQCE, MED15, PHF7, BICD1, PPM1K, BCL2L13, IMPDH1, MACROD1, IREB2, SP110, KNTC1, SMIM20, DYNC2I2, PYURF, DELE1, FXYD5,
COPS7A, ZNF514, ATF6B, MAGOHB, GORASP1, CNPPD1, ZNF543, CDAN1, TTL, RPS27L, OXLD1, ARPP19, MAGED1, BAD, EXOC8, TPI1, GSTP1, LILRB3, C6orf136, NDEL1, CCDC6, PPIF, ZWILCH, TBC1D1, ARMC6,
HGS, RASSF8, SLC25A38, FBXO42, MAPK14, PALD1, SMOX, PHLDB1, UBQLN1, ZKSCAN3, PIMREG, PSCA, VPS13D, ZFP69, IL1RAP, MAD2L1, SKIDA1, GAPDH, SHPK, SLC5A6, GULP1, MET, NUP98, HEBP1, FAM111B,
CRTC3, POFUT1, PGGHG, LARS1, PRRC2A, PPCS, DPH7, ZNF518B, PDXK, MRPL16, B9D2, GSK3B, MRPS30, CD274, SCN8A, ABCC4, ZBED8, SLC25A28, KDM7A, WRAP53, MRPL21, PCYOX1L, KANSL1L, DEMA1, IK,
ZSWIM1, TIMELESS, TARBP2, SMIM13, RPS3A, CRELD1, LAMTOR3, ZWINT, SH3GLB1, PPDPF, PHF1, CDCA7L, CACNB4, MOB4, CEP20, PRKCA, C8orf76, SLC38A7, ZC2HC1C, UBE2E1, FBXO11, PTPN1, GPR155, OTUD4, KIAA0513,
PARP8, CYRIB, TAOK3, DPP8, AP2A1, ZFP91, FAM131A, PCED1A, LRRC57, PSMC3IP, SLC10A3, MBTD1, BAG4, ZC3H14, HMGN2, C5orf15, SP1, TAF15, SCAMP1, COX16, DENR, UBB, RARS1, SHISA2, MTCL1,
ACTR3B, PSMD12, ZNF174, MAPK1, TMEM131L, OSMR, CORO7-PAM16, DPAGT1, C15orf40, NAA15, POM121C, FAXDC2, TSPAN14, CPNE8, DNPH1, GET4, COMMD10, SIRAL2, SUN1, PSMD6, SYS1-DBNDD2, DHX37, LRATD2, RBBP4, CCDC174,
WDR11, CEP57L1, POR, NLGN2, RPS10-NUDT3, NDUFB5, FBXW11, MRPL22, OTUD6B, LIPT2, YTHDF3, POLR3D, NEXN, THAP6, SPPL3, RAB13, CTU2, WDR97, PILRB, F12, SRGAP2C, POLB, ERAL1, INTS10, PPP1CB,
ASMTL, GSTA4, IFNAR2, ATG10, CCT3, SLC2A3, KLF6, NCLN, NEMP2, NCOR1, TIMM23, MICAL1, AOPEP, SLC2A11, RAB30, DPH3, RPL31, MYL6B, TRIM23, CUL3, RPL36AL, NDUFC2, AP2M1, LRRC75B, SHC4,
OLFM2, KANK2, FRMD6, FCSK, SLC25A42, BCL9, CAPRIN2, TOP1, FAM13B, SLC25A53, ITFG2, TACC3, MRPL55, MED24, MACIR, SLX9, ERBIN, PSENEN, BARD1, ELOF1, RBMS1, HDGF, ACAD9, LZTFL1, KHDC4,
SPRYD3, CHST2, CYBRD1, RBM4, VAPA, GABARAPL2, SLIT2, KLHL28, BRWD1, ZNF34, RDM1, RPL23, ADGRB2, RBFOX3, TMEM256-PLSCR3, DCAF17, UNC119B, RAB31, PPFIA1, DRC8, SLC25A12, MCM9, ANKRD46, INO80D, FANCI,
NFIL3, ST20, BLOC1S6, NT5DC1, KCNC3, SNX8, GPAA1, ZNF148, GTF2H1, LDLRAD3, FZD6, VPS13A, ARHGEF9, RPL24, CENPK, TMEM79, ZNF211, RPL5, CYREN, ZNF800, THOP1, SDHAF4, HSD17B6, MFAP3, RPL36A-HNRNPH2,
KRCC1, GIPC2, CCDC13, ZNF691, POC5, CLEC11A, TARS1, DHRS7, SNX25, RBM6, PUF60, POM121, ERLIN2, SPAG5, C9orf40, OCIAD1, ARL8B, MSRB1, TRIM6-TRIM34, GSR, VASN, ZBTB44, ATG14, HINT1, CHMP4A,
MEIS1, APLF, JAGN1, TYSND1, DUSP1, FAM120C, KRAS, CCDC38, DDX19B, WDR35, ZNF326, RYBP, TNIK, ATP13A3, MRPS23, RALGAPB, RNF38, PIKFYVE, ZNF670, NDUFAF5, LRIG1, SPRING, CYB561D2, RNASEH1, RPL22L1,
SPIN1, ADORA2A, PMF1, TOMM40, AP5B1, CHMP2B, ACSBG1, MTAP, FPGS, PDS5B, EFNB1, CYC1, CDV3, ILF3, SERTAD2, TSEN15, UTRN, KDM4D, ZNF114, UQCC6, MED1, SLTM, CIAPIN1, OARD1, USP33,
UACA, IFT80, IMPDH2, PLK4, SEH1L, DAGLA, BRCA2, MMP16, SOCS3, HDLBP, CCDC138, SCLY, PPP1R13B, RCC1, CELF1, ZFYVE1, ZHX3, CTDSP2, BCL3, NSUN4, RTN4, CEP76, DNAJC13, PTP4A3, SARS2

Transcription factor: MBTPS2 (membrane bound transcription factor peptidase, site 2)
